Kinase: IKKA/CHUK
Species: Homo sapiens
Database: PTMsigDB
Category: kinase substrate sites curated by PhosphoSitePlus

Substrates and sites (27):
- AMBRA1 (autophagy and beclin 1 regulator 1): S1043
- ATG16L1 (autophagy related 16 like 1): S278
- BBC3 (BCL2 binding component 3): S10
- BCL3 (BCL3 transcription coactivator): S454
- CCND1 (cyclin D1): T286
- COPS5 (COP9 signalosome subunit 5): S201; T205
- CREBBP (CREB binding lysine acetyltransferase): S1382; S1386
- CTNNB1 (catenin beta 1): S37; S45; S33; T41
- ELAVL1 (ELAV like RNA binding protein 1): S304
- ESR1 (estrogen receptor 1): S118
- FOXA2 (forkhead box A2): S107; S111
- FOXO3 (forkhead box O3): S644
- MAP3K14 (mitogen-activated protein kinase kinase kinase 14): S820; S817; S814
- MTOR (mechanistic target of rapamycin kinase): S1418; S1415
- MTURN (maturin, neural progenitor differentiation regulator homolog): S58
- MYC (MYC proto-oncogene, bHLH transcription factor): S67; S71
- NCOA3 (nuclear receptor coactivator 3): S857
- NCOR2 (nuclear receptor corepressor 2): S2407
- NFKB1 (nuclear factor kappa B subunit 1): S923; S927; S932
- NFKB2 (nuclear factor kappa B subunit 2): S870; S872; S115; S99; S123; S108; S866
- NFKBIA (NFKB inhibitor alpha): S32; S36
- P68431: S10
- REL (REL proto-oncogene, NF-kB subunit): S557
- RELA (RELA proto-oncogene, NF-kB subunit): S536
- RELB (RELB proto-oncogene, NF-kB subunit): S472
- TAX1BP1 (Tax1 binding protein 1): S593; S624
- TRAF4 (TNF receptor associated factor 4): S426
